Organism: Aspergillus nidulans FGSC A4
Source: Gene Ontology annotations
Aspect: molecular function
Evidence codes: IEA electronic annotation

Genes annotated directly (1):
- ANIA_04430: enables, IEA

GO term: acetolactate synthase regulator activity
Binds to and modulates the activity of acetolactate synthase.
Identifier: GO:1990610
Parent terms: is a enzyme regulator activity
